Hypoxia MP:0005039
Mus musculus, Enrichr library MGI Mammalian Phenotype Level 4 2024

Set type: genes associated with a phenotype
Resource: http://www.informatics.jax.org/

Genes (31):
Atf2 Cldn2 Comt Dhcr7 Edn1 Edn2 Ednrb Egfl7 Epo Fgf9 Flvcr2 Fosl2 Gad1 Grid2 Gsx2 Hif1a Hmox2 Hnrnpa3 Lama4 Lif Mb Ndn Pfkm Rb1 Scn2a
Xdh Stac3 Tal1 Tfrc Ttn Usp22
